# Gdi1

Organism: Mus musculus
Source: miEAA, miRTarBase mature

microRNAs (2):
mmu-miR-692 mmu-miR-466h-3p
